GO term: third ventricle development
Species: Rattus norvegicus
Database: Gene Ontology annotations
Description: The process whose specific outcome is the progression of the third ventricle over time, from its formation to the mature structure. The third ventricle is the narrow cleft inferior to the corpus callosum, within the diencephalon, between the paired thalami. Its floor is formed by the hypothalamus, its anterior wall by the lamina terminalis, and its roof by ependyma, and it communicates with the fourth ventricle by the cerebral aqueduct, and with the lateral ventricles by the interventricular foramina.
Identifier: GO:0021678
Parent terms: is a animal gross anatomical part developmental process; part of ventricular system development
Aspect: biological process
Evidence codes: ISO sequence orthology

Genes annotated directly (4):
- Atp1b2 (ATPase Na+/K+ transporting subunit beta 2): acts upstream of or within, ISO
- Dpcd (deleted in primary ciliary dyskinesia): acts upstream of or within, ISO
- Kdm2b (lysine demethylase 2B): involved in, ISO
- Myh10 (myosin heavy chain 10): acts upstream of or within, ISO
